Organism: Homo sapiens
Source: miEAA, GO Annotations mature

microRNAs (3):
- hsa-miR-20a-5p
- hsa-miR-24-3p
- hsa-miR-34a-5p

microRNA set: negative regulation of protein serine/threonine kinase activity (GO:0071901)
